Organism: Homo sapiens
Source: Harmonizome dataset TargetScan Predicted Nonconserved microRNA Targets
Set type: microRNA
Association: target gene-microRNA associations predicted using nonconserved miRNA seed sequences
Measurement: association by computational motif search

Genes (356):
LOXHD1, ADRB3, FASTKD3, FAM204A, KLHL13, ZBTB21, BCOR, DYNC2H1, SLC37A1, BEX4, VRK2, DPYD, CYYR1, CDC14A, BMS1, CENPT, TRNT1, RGS13, SLC16A1, CTSC, PLCB2, MAP2K6, MAIP1, CFAP20, KCNT2,
PCBD2, ZNF844, RTF2, TBC1D29P, POLH, EXOG, ZNF605, INPP4A, EPPK1, BCAS2, SPTLC3, ANXA2, EYS, KLRD1, RTN4IP1, UNC45B, LRP1B, GPRASP1, SPIRE1, TMEM220, ELAC1, BTK, LAMP2, HOXD8, PUS7L,
MREG, ADAR, TRDMT1, LPA, AJAP1, SIDT2, ASB9, FAM13B, RIC3, B3GALT1, TOR1AIP2, NCF2, ECHDC3, QRICH1, DMBT1, CUL4B, TLL1, RIT1, SAP130, BDH2, DHX40, TRIM67, PPAT, PLD6, GLRX,
SPAG9, IL11, TTC39B, SMG1, PPM1D, SLC5A12, PTGER3, PAK1IP1, SH3YL1, TMEM116, GBP5, PPM1E, JAG1, PABPN1, CD36, MPHOSPH10, TTF2, BRAP, BCL2L2-PABPN1, CYFIP1, DYNC1I2, LRRC8D, FOXD3, SPATA6L, RNF41,
FAS, GPRASP3, CSRNP2, LOC554223, PHETA1, HERC2, TLCD4, MMP28, POLR1D, KIR3DS1, HSPA13, LRIG1, BBOF1, VAMP7, TERF1, DENND6A, ZFP82, MEPE, SPPL2A, ZNF695, SMIM43, SFRP1, CTSS, HS2ST1, AMHR2,
RAB27B, KRTAP4-1, MPZL1, PHETA2, CXCL3, SLC35F2, VEGFD, HFE, KLHL28, PEX12, RMP64, ELMOD1, SHCBP1, LCOR, EHHADH, WDR20, PARP11, SPESP1, CYBRD1, TDRD5, CPOX, TNPO3, TMEM135, GASK1A, C21orf91,
PEX5L, CD47, MIA2, GINS1, TTC19, PDZRN3, TBXA2R, API5, LSM6, JADE2, UBE2G1, CSGALNACT1, NRIP3, ZNF420, HPS3, MEP1A, GHITM, FBXO45, SCEL, NPY1R, EOGT, TRMT1L, GNAQ, APOBEC3A, NPTXR,
KCTD10, SLC25A20, MFSD1, COXFA4, ATP5MC3, HSPB8, GFOD1, G6PC2, TMEM109, ATP8A1, EIF2A, PAFAH1B1, CEP68, AKR1C2, MTRF1, CXCL17, STRADB, PDE7B, THEMIS, CHRAC1, C12orf43, GABRR1, GREB1, C17orf58, IRAG1,
TP53RK, ZNF12, LYRM1, LYRM4, WEE2, TMPRSS11BNL, MLLT3, PHKA1, EML6, CRLS1, TLK1, C9orf152, BRCA2, NUFIP2, UBE2D1, ACTR3, GTPBP10, NIT2, DCTN4, CCN3, MRPS6, EIF3H, KCNJ11, VPS26B, AHI1,
TMEM65, KCNS1, ODF2L, USP25, ACE, STRIP1, IDH1, BRD10, GRIA3, ZDBF2, OCRL, PCDHB5, DDX10, HTR5A, MBD1, CCNDBP1, SEL1L3, CDH17, MOAP1, PSMD10, HSPH1, ACTR8, AFG2A, PPM1L, STK25,
RTL4, MAPK6, GEN1, GOLT1B, PLN, ATP6V1F, IL36G, HDLBP, CADM2, CDADC1, STMN1, SPATA13, RFPL4B, MUC15, MAK, MFSD8, DORIP1, ARFGEF3, CXCL6, ADH5, SSX3, CCL4, NDUFA5, PAPSS1, HOXB4,
PFDN4, MED4, SFMBT2, SENP6, HEXIM2, SLITRK6, MRPS18A, ARL1, IKZF2, ZFYVE26, RPGRIP1L, SEM1, WAPL, S100A7A, TRHDE, TMA16, ZNF346, XK, YBX3, NUDT4, MCOLN3, LNX2, SLC25A53, NKAIN3, RNF11,
ITPKC, IFITM1, NPM1, PDK3, PHACTR3, CRIPT, ZNF439, PGM2L1, ZNF397, PTEN, NSUN2, SHISAL1, VPS13A, RGS4, SOS1, EAF1, GPAT3, BTG3, TSC22D3, PRPF38B, ATP6V1G1, DST, DCAF17, EGLN3, FGF3,
ING3, SUPT3H, MUS81, APLN, CASP10, GSAP, IPO7, OR4K1, CLSTN2, ELOVL5, NECAB1, MMP10, WHRN, LEFTY1, FHAD1, NGFR, SH2D1A, ZNF608, EDIL3, SYNPO, SLC35A5, NREP, IQGAP1, CNOT4, SSBP3,
TLR2, ZNF786, CUL3, RCHY1, MAN1A2, TMOD1

Gene list: hsa-miR-425
microRNA 425. microRNAs (miRNAs) are short (20-24 nt) non-coding RNAs that are involved in post-transcriptional regulation of gene expression in multicellular organisms by affecting both the stability and translation of mRNAs. miRNAs are transcribed by RNA polymerase II as part of capped and polyadenylated primary transcripts (pri-miRNAs) that can be either protein-coding or non-coding. The primary transcript is cleaved by the Drosha ribonuclease III enzyme to produce an approximately 70-nt stem-loop precursor miRNA (pre-miRNA), which is further cleaved by the cytoplasmic Dicer ribonuclease to generate the mature miRNA and antisense miRNA star (miRNA*) products. The mature miRNA is incorporated into a RNA-induced silencing complex (RISC), which recognizes target mRNAs through imperfect base pairing with the miRNA and most commonly results in translational inhibition or destabilization of the target mRNA. The RefSeq represents the predicted microRNA stem-loop. [provided by RefSeq, Sep 2009] (NCBI Entrez Gene Database, 494337)
Link: http://www.targetscan.org/cgi-bin/targetscan/vert_70/targetscan.cgi?mirg=hsa-miR-425
